Module: M16.66
Species: Homo sapiens
Database: BloodGen3 blood transcription modules
Module aggregate: A15
Method: co-expression across 16 blood transcriptome conditions

Genes (34):
ADAM28, ARL17A, ARRDC1-AS1, C8ORF16, DHX40, FCRL5, FLJ11783, FOXP1, HEMK2, KRI1, LOC285908, LOC389791, HS.129160, HS.370110, HS.572649, MC1R, NPCDR1, PFN1P2, PMS2P3, PNMA3, POGZ, SCNN1D, SEC24B, SF1, SNORD56, TNIK, TOP6BL,
UBE2D2, USP48, ZNF248, ZNF320, ZNF346, ZNF789, ZNF875
